# LINC01303 (long independently transcribed non-coding RNA 1303)

Organism: Homo sapiens
Source: LncTarD

Positively regulated targets (2):
- EZH2 (enhancer of zeste 2 polycomb repressive complex 2 subunit): Gastric cancer, ceRNA(miR-101-3p), cell proliferation(+);cell migration(+);cell invasion(+);cell growth(+);prognosis; PMID 31497936
- TIMP2 (TIMP metallopeptidase inhibitor 2): Laryngeal carcinoma, ceRNA(miR-200c), cancer progression(+);cell metastasis(+);cell proliferation(+);cell migration(+);cell invasion(+);apoptosis process(-); PMID 33841686
